inorganic diphosphate phosphatase activity
Macaca mulatta, Gene Ontology annotations

Catalysis of the reaction: diphosphate + H2O = H+ + 2 phosphate.

Identifier: GO:0004427
Synonyms: inorganic diphosphatase activity
Parent terms: is a pyrophosphatase activity
Aspect: molecular function
Evidence codes: IBA biological aspect of ancestor; IEA electronic annotation

Genes annotated directly (4):
- ALPL (alkaline phosphatase, biomineralization associated): enables, IEA
- LHPP (phospholysine phosphohistidine inorganic pyrophosphate phosphatase): enables, IEA; IBA
- PPA1 (inorganic pyrophosphatase 1): enables, IEA; IBA
- PPA2 (inorganic pyrophosphatase 2): enables, IEA; IBA
